Organism: Homo sapiens
Source: Harmonizome dataset NURSA Protein Complexes
Set type: protein complex
Association: protein-protein complex associations by identification of protein in complex recovered using IP-MS
Measurement: protein complex by immuno-precipitation followed by mass spectrometry

Genes (18):
- CNOT12 (CCR4-NOT transcription complex subunit 12)
- DCD (dermcidin)
- DDX17 (DEAD-box helicase 17)
- EIF4A2 (eukaryotic translation initiation factor 4A2)
- GTF2I (general transcription factor IIi)
- HSPA5 (heat shock protein family A (Hsp70) member 5)
- HSPA6 (heat shock protein family A (Hsp70) member 6)
- HSPA8 (heat shock protein family A (Hsp70) member 8)
- HSPB1 (heat shock protein family B (small) member 1)
- SEC16A (SEC16 homolog A, endoplasmic reticulum export factor)
- TOP2A (DNA topoisomerase II alpha)
- TUBA1C (tubulin alpha 1c)
- TUBA3E (tubulin alpha 3e)
- TUBB (tubulin beta class I)
- TUBB2A (tubulin beta 2A class IIa)
- TUBB4B (tubulin beta 4B class IVb)
- TUBB6 (tubulin beta 6 class V)
- VIM (vimentin)

Gene set: BL6579 (SOX2)
